# empesertib

Organism: Homo sapiens
Source: Probes & Drugs

Targets (11):
- MTOR (mechanistic target of rapamycin kinase): biochemical pActivity 4.4
- TTK (TTK protein kinase): inhibitor; biochemical pActivity 8.0; cellular pActivity 7.08; drug target
- PIP4K2C (phosphatidylinositol-5-phosphate 4-kinase type 2 gamma): biochemical pActivity 6.55
- MAPK8 (mitogen-activated protein kinase 8): biochemical pActivity 6.62
- MAP4K1 (mitogen-activated protein kinase kinase kinase kinase 1): biochemical pActivity 4.4
- STK38 (serine/threonine kinase 38): biochemical pActivity 4.4
- BRSK2 (BR serine/threonine kinase 2): biochemical pActivity 4.4
- KIT (KIT proto-oncogene, receptor tyrosine kinase): biochemical pActivity 6.43
- MAPK9 (mitogen-activated protein kinase 9): biochemical pActivity 6.8
- MAPK10 (mitogen-activated protein kinase 10): biochemical pActivity 7.02
- MINK1 (misshapen like kinase 1): biochemical pActivity 4.4
